# GTF2IRD1 (GTF2I repeat domain containing 1)

Organism: Homo sapiens
Source: ChEA3 tissue library, liver
Content: genes co-expressed with the factor in samples of this tissue

Co-expressed genes (300):
CIZ1, ARHGAP39, PLXNA1, CDK16, SPINDOC, ITPR3, PRRC2B, TAF6, KIAA1549, FGD1, PITX1, NACC1, PLCB3, RABL6, PRRC2A, MED22, DNAAF5, SH3GL1, CDR2L, ABL1, AGAP1, TRAF7, HMGXB3, ANKS6, SNRNP200,
NELFB, ZMYND19, INPPL1, CNNM4, YKT6, DVL2, LIMK1, SAMD4B, PCNX3, PTBP1, DLG5, NCOR2, KLC2, PKN3, HNRNPUL1, SMARCA4, DROSHA, UBA1, HOXC6, BCL9L, RBM15B, HOXC10, SF3B2, GPR107, CAMSAP1,
PLCD3, DLX4, MYO10, KHSRP, PPP1R26, TOR4A, ANKRD52, CACNB3, TRIM28, IGF1R, CAD, SBK3, FSCN2, DNAJC5, PACS1, MARK2, LRFN4, HCN2, ADAM11, CHD3, SOCS7, COLGALT1, JPH3, BSG, PDXK,
RAI1, HOXC9, TKT, CLSTN1, SIM2, SAP130, MAML1, CBX2, PLEC, MPP2, HOXC11, PRICKLE3, SAPCD2, RAB11FIP5, IGFL1P1, SMIM45, FBXO41, SLC41A3, HOXC5, STIP1, DLG3, CCDC93, RPL8, RAVER1, PITPNM1,
DHX37, GCN1, DCTN1, CELSR3, IRAK1, MGAT5B, PFKM, U2AF2, MPP3, SBF1, SIPA1L3, ENTREP3, GNAS, ZNF579, DBF4B, TCOF1, FBXL19, USP54, TMEM184B, FOXK1, ANKRD13B, PIP5K1C, EEF2, ENAH, RPS6KA4,
NDOR1, HNRNPA0, LMNB2, MCIDAS, SLC7A5, FTH1, NHS, GPRIN1, GOLGA2P7, ATAD3A, SIX2, JADE2, RNF224, CSNK1E, TRRAP, EHMT2, ARF3, INTS1, NUP188, GATAD2A, MTCL2, JUP, TMEM250, HUWE1, NCDN,
ABCF2, PPP1R14B, HOMER3, GIT1, GLIS2, RAB35, PODXL2, FOXE1, ARHGEF4, TSSK5P, FBXL16, ELF4, PSAP, ARHGEF18, CTB-50L17.10, FOXM1, CHST3, SIN3B, EIF3B, FOXK2, ZNF282, SLC3A2, UPF1, SPATS2, KHDRBS1,
EEF1G, AGRN, BAZ2A, CCDC6, GRIN1, LAMA5, GMEB2, PRAG1, PPP1R37, CYSRT1, ATP13A1, TRIM32, TMEM201, FLII, N4BP3, EIF4G1, TRIP10, GTF3C2, PAK4, SETD1A, LLGL1, TONSL, MNX1, FTSJ1, NHSL3,
SENP3, MAP7D1, ZSWIM4, PIK3R2, NRARP, LZTS2, POLR2A, EEF1A2, RP11-757F18.3, MAP3K9, RTL10, MIER2, HOXC13, PLXND1, ACTN4, SLC38A1, EVPL, CDH24, TMEM132A, FHIP1A, CEP170B, HCFC1, TBC1D10B, DVL3, MBOAT7,
PPM1G, CANT1, ZNF707, HK2, CALHM3, COL6A4P1, DBN1, SEPTIN9, PTPRS, GPR156, SLC52A2, HOXC8, USP11, POM121C, SCRN1, ZNF213, NSMF, LLNLR-271C9.1, POLR3A, CARM1, BCL9, ANKRD11, VARS1, RNF44, DAB2IP,
FOXL2, MMP17, SNX8, DVL1, MTA1, TULP3, SLC6A6, DYNC1H1, RPS2, SLC6A8, ATXN2L, CUEDC1, SND1, SPTAN1, SLC7A1, CMTM4, ADGRL1, DDA1, TPD52L2, UBAP2L, MICALL1, GRIN2D, PACS2, CNOT3, UBE2Z,
PTDSS2, TEAD4, ISL2, DUSP7, STRN4, GOLGA2, YEATS2, CCT5, EIF1P4, DDX54, FBXL18, RPAP1, NETO2, ULK1, ARHGEF16, CEP72, NOC2L, AXIN1, IMPDH1, YBX1, GSK3A, GBX2, GTF3C1, SOX12, ZNF142
